RNF217 (Homo sapiens): relations recorded in curated interaction databases

RNF217 interacts with ACTA2 (IntAct/BioGRID) [PMID 28514442, 33961781]; ACTBL2 (IntAct/BioGRID) [PMID 28514442, 33961781]; ECPAS (BioGRID) [PMID 20682791]; H1-7 (IntAct/BioGRID) [PMID 28514442]; HAX1 (BioGRID) [PMID 25298122]; POTEKP (IntAct/BioGRID) [PMID 28514442, 33961781]; SLC40A1 (BioGRID) [PMID 33895792].